# RPP38-DT

Organism: Homo sapiens
Source: Enrichr library lncHUB lncRNA Co-Expression
Set type: genes whose expression correlates most with the named gene across public RNA-seq samples
Resource: https://amp.pharm.mssm.edu/lnchub/

Genes (100):
RPS26, EMX2, C20orf96, TSGA10, KLHL14, ZNF580, RPS7, ZNF414, ZNF837, WDR93, COX5B, LRRC43, FAM171A2, SPAG8, CLDN3, SSBP4, ZNF628, ARHGAP39, CFAP206, SAMD1, PTRHD1, CCDC40, CCDC157, MAP1S, ZNF579,
MDH1B, SSBP3, DNAAF2, CTU1, DNAJB13, TTLL9, SPEF1, RPS10-NUDT3, TRIR, CFAP126, GARIN5A, KLHDC9, CSTPP1, CTXN1, PIERCE1, DUSP28, PARS2, CFAP210, CFAP157, FBXW9, SOX12, TMEM231, RPP38, RPL10A, H2AX,
SPATA33, C21orf58, RPL18A, CHERP, WDR77, C2orf15, FOXJ1, MAPK15, KIF9, ODAD1, ARMC3, RPS27A, SLC29A2, LZTS3, SOX17, LIPT2, POLR2I, FBRSL1, ANKRD16, ZNF503, SAMD10, RIBC1, DNAAF4, RFX1, MSI1,
RPS10, TEKT2, TMEM238, EHMT2, AGBL5, PPP1R16A, RPS15, DPY30, SPA17, DNAAF3, DYRK1B, OTUB1, WT1, PPIL6, NR2F6, RPL29, ZNF487, CAPSL, RBM38, PRR7, TMA7, C10orf95, MED25, MEIS1, ROPN1L
